Organism: Mus musculus
Source: MSigDB 2026.2.Mm, Mammalian Phenotype Ontology

Members (9):
Mtr, Mat1a, Slc6a19, Whamm, Gnmt, Tdo2, Mtrr, Pdxp, Cltrn

Gene list: MP_ABNORMAL_METHIONINE_LEVEL
anomaly in the amount of methionine, a sulfur-containing, essential amino acid found in peptide linkage in proteins; methionine is butyric acid bearing an amino substituent at position 2 and a methylthio substituent at position 4
Exact source: MP:0030640
